Body Height
Homo sapiens, Harmonizome dataset DisGeNET Gene-Phenotype Associations

The distance from the sole to the crown of the head with body standing on a flat surface and fully extended. (Experimental Factor Ontology, EFO_0004339)

Link: https://www.disgenet.org/browser/0/1/0/C0005890
Set type: phenotype
Association: gene-phenotype associations curated from genetic association studies
Measurement: genetic association by data aggregation from genome-wide association and other genetic association studies

Genes (1696):
VTA1 RRBP1 TGFB3 FEZ2 ATXN10 TRPS1 ADAMTS17 FOSL2 ANKH MKRN1 PRKCE CACNA2D3 CRISPLD2 FNTB ARIH1 ZC3HC1 HEXB NUP37 EZH1 DPEP1 RFT1 FBXW11 CAB39L CAMKMT FANCC
CTIF SMCO3 POGLUT1 PPARD PRR16 MLF2 SCAMP1 SEMA6D MYO15A SLC9A4 NDRG2 ZBED6 COL15A1 PXYLP1 LCOR MEF2D COL27A1 EPS8L2 DENND2B SH3GL3 ARHGEF12 VIL1 MICA MPPED2 DKK3
UQCC6 ENPP1 LCORL KDM4C KANK2 TTC7B DENND1A DIPK1B DISP1 CDK10 IGFBP3 BMPR1A COL2A1 PDCL2 SFMBT2 GARS1 CARD11 HOMEZ ABCB1 PEX11A DTNBP1 ECRG4 H2BC6 ACBD4 TASOR2
SNAP91 FILIP1 ASAP1 FBXL5 USP34 IQGAP1 USP7 RLF ZNF710 LUM SIX6 AXIN2 STK10 ZNF367 DLGAP4 ZNF532 DCBLD2 CARMIL1 ARHGAP24 SMPD3 MED31 HMGA1 PRRC2A GATAD2A WWP2
GABRG1 WDR72 ITGB7 CNMD GPD2 ACOXL SLC27A3 OSGIN1 CCDC17 TTC3 PCGF5 COL11A2 COL16A1 FNIP1 SSPN MSRB3 THUMPD1 LRRC69 SLCO1B1 LMCD1 MLXIP SRGAP1 GALNS BMF SPON1
DAAM2 APOLD1 IPO8 JPH3 CEP55 SLC26A7 CEP192 ACAD11 MEI1 OTUD4 ADAMTS19 IMPA2 BCL2L2-PABPN1 ADAMTS5 SAMD5 ST18 CPN2 DYSF ACAN SBF2 NOPCHAP1 STAT6 PAMR1 RIOK3 CLOCK
TTLL4 ANKIB1 GRB2 LMTK1 ADAMTS10 RILPL2 CARS1 ACSL3 SLC17A2 SPART ST3GAL6 CYTL1 TEAD1 CPAMD8 WDR81 GDF5 AFF3 LOC728763 PSMD2 ADAMTS2 HELZ2 HGFAC SCAF4 SMAGP PTPRR
MEMO1 GIPC2 SIM2 ANAPC4 EFEMP1 COL1A2 MARCHF2 HSPG2 PPP2CA MS4A4E CALCR UTP4 MOB2 PITRM1 CUBN ANKRD13B RFX7 PROCR DROSHA RAD51B LMAN2 DUSP1 PIEZO1 L3MBTL3 CTPS1
UQCC5 NEDD4 FGFR3 SPC25 ADAM12 CPED1 ITPKC RREB1 PHGDH ANAPC5 HEMK1 ATP7A STRADB CHST3 KLF10 DENND6A XRN1 TAPBPL CACNA1E SPG7 DSCAM DOT1L ZMIZ1 H6PD MYO7A
ZNF485 SPARC PROSER2 MYO1F HMG20B EED MOB3B FOXD2 EYA4 XRCC1 PDCD6 NALF1 FAM184B CDH11 VPS13B PDE3B PAX9 MNMIP1 CPS1 AFG1L AAK1 NUCB2 CYP21A2 ABHD14A-ACY1 CETP
ZSWIM3 PATJ ARSG ROCK2 CDK11B TBC1D14 TMEM219 PCSK7 ITPR3 CRIM1 ATAD2 DCST1 ZNF483 PRUNE1 ZC3H4 ZBTB24 TANC1 ZNF410 HR COPG1 KMT2A PA2G4 RPRD2 KLHL28 ITSN1
ANAPC2 PRKCA SMURF2 KCNQ4 PDE2A ATXN2 SEMA4C JAZF1 GLYR1 ZAN CATSPER4 SPACA6 PIGC ZHX3 PARPBP KCNJ16 HPD TSEN15 CWC27 NCOA1 DSE CAPRIN2 TMEM71 PACSIN2 RAF1
UNKL VWA1 ZNF793 FKBP5 EFHC1 PDLIM7 WWC2 BICRA INTS4 COL9A2 ARHGAP33 CHD8 RAPGEF6 PIM1 B4GALNT3 YWHAE M1AP THRB KDELR2 RESP18 PTP4A2 GALR1 RAD18 SAFB2 TBXAS1
RTL1 NCAPG DNM3 APC PML AGO2 SF3A2 CTU2 THUMPD3 KCNE4 ZNF292 TMEM106B IL11RA PDPN FRMD4A ARHGAP22 MIPEP SLCO1C1 TNC ERGIC2 FOXO3 MTMR11 LIN28A C1orf21 MAP3K2
SIAH1 CHD6 PCDHB16 RASSF8 SMCHD1 SMOX PDLIM4 KCNQ1 KCNIP4 GPR176 DYM LTBP2 STK24 HNRNPK DDX46 PPP2R2D SRSF12 SPOCD1 ANKRD27 ACTN3 LAMC1 OTUD7B AHRR HMGXB4 CYFIP2
HAGHL AUTS2 GNG5 SLX4IP CXXC1 SMAD3 TXN NPEPPS SNX14 CRIP3 PRRC2C TNS1 SLC16A9 ZRANB2 PLOD2 ZNF628 DMAC2 LOXL4 ITCH TLN2 GIGYF2 FOXK2 TLCD3B PTH1R CCNE1
WASHC3 GATAD2B TET1 PAM ANAPC16 TLE3 PCOLCE2 TNPO1 TSC2 FGF18 NBL1 R3HDM1 PSTPIP1 IL16 CYLD KCNJ12 CPNE3 ZBTB7C PDE4B NPAS3 DOCK9 SMIM14 MCMBP DPYSL2 ITPK1
GUSB ATP13A2 PODN BMP3 KCTD9 AMOTL1 EPB41L2 XYLT1 EVI5 SH3YL1 GPN2 MED13L TRIP11 IP6K2 ARSL TAX1BP1 ABCB5 BLM FIBIN ZNF575 SSH2 AXIN1 PTGR1 CFAP61 AP3D1
HS6ST1 OBSL1 AHCYL2 ZNF471 CYRIB CCDC25 CACNA1D SPRYD3 LRP1 PASK STXBP4 IFT43 CYP26B1 COX7A2L RTN1 SAAL1 ANKRD9 NUDT6 SRBD1 JPH1 SNAP47 PPP4R2 LARGE2 ABCC1 GFPT2
CAV2 ASTN2 SLC25A39 RRAS2 PLA2G6 CHPF2 ZNF548 MGAT1 KIF6 SHROOM4 FBRSL1 TMEM170A CACNA1H ITGB5 PBX4 ELF1 LRRC8A FRYL FRZB ARHGAP32 ZNF143 ASTN1 NUCKS1 TNRC6B STAB1
CDC14B PALM2AKAP2 TACR3 PDE4DIP ST3GAL4 CELF1 DAZAP2 SULF2 MED28 PAPPA NEK10 MAP2K2 PRCC NIPBL BLTP3A XKR7 ADGRV1 XPO4 CYP11A1 TIPE1 PLCL1 GABBR1 DHX57 CPZ GRID1
PIGF MICOS10-NBL1 NALCN ZNF469 BEND4 FGD5 RNASEH2B HIVEP3 FOXP1 C2orf42 PIP4K2A ZNF76 CCPG1 CPEB1 ADCY9 GPHN TRIM6 PCED1B TANC2 PLPP3 SMG6 ZC3H11A WNT6 CPE HSD17B13
KCNK5 SH3GL1 SFRP4 KCNN4 SH3BGR CNDP2 CDK6 AKT1 ZNF713 MTOR POLG GLCCI1 MMP14 CSMD1 SERPINA1 KBTBD2 RUNX3 LRRC20 TOX IL17RD COL11A1 CAMK1D TGFBR3 VANGL2 DEPTOR
ITGB8 KASH5 ZNF318 POLA2 MYT1 C6orf58 FOXN2 ADAMTSL3 TEX14 SP3 ALDH1L2 YY1AP1 UST DLEU7 JAK2 ARRDC4 SACK1C GMDS H2BC7 RASIP1 MIER3 FAM234B STEAP1B SKOR2 TTC39C
CATSPER3 FOXS1 GPAM FGFR1 SERPINH1 HAPSTR1 CHSY1 ST6GALNAC4 C9 CLPB MFAP2 WDR25 ALDH2 DST MLST8 NUMA1 ZNF341 LHPP SPR BAG3 LMNA AFG2A DEPDC5 DDR2 ZC3H13
OR51D1 CHFR TMCC1 ABCC6 LTBP1 C12orf60 PAH ADCK1 GGACT ZNF678 CELF6 KIF16B PRKCZ HIBADH CRLF3 ERG SPATA3 DIS3L2 ST7L SUSD1 MAFK CSTF3 HDAC9 SEPTIN2 IGF1
QSOX2 ESR2 EXTL3 TENT2 ATP9A NF1 TWIST2 AHCY PSMG1 MLYCD G2E3 TTC7A ADAM22 DYNC2I1 ZNF536 OGFR PWP1 GNAS FAM20A COPB1 NMT2 ARAP3 PGS1 OR5V1 ODAD2
ADAMTS6 FNDC3B HS6ST3 ACYP2 HSD17B6 MYPN RBMS3 CTBP2 RSPO2 PRKG1 ZRANB3 DDX19B PPP2R5A TOP1 PDE4D C14orf39 GPATCH2 MYOG SYT17 PAPLN AAMDC WARS2 ADAP2 THAP12 GOLPH3
MEOX2 CEP112 GLIS3 AEBP2 TH NRXN3 COLEC12 ANPEP MXI1 SOX6 ZBTB18 KIAA1958 SSC5D DOK1 ASIC2 SOBP CS CDC42 TMBIM1 VPS53 RASGEF1A ECI1 ESR1 ABCF2 ZRANB1
BBX SPINDOC BCL11A TCF4 ZNF516 RERE SYN3 FOLH1 DAGLB MTG2 TRIM6-TRIM34 NDUFA11 SPAAR AKAP13 SPATA17 CCDC12 ANTXR1 MS4A4A SH3PXD2A NDST3 CDH22 BNC2 RSRC1 BCL7A YOD1
KCNK9 ATF7IP SNAI1 ZNF585A FBP2 FOXJ1 XXYLT1 CARNS1 SCN4A ABCG5 ACTN4 RALGAPA1 IL11 TGFB2 ADCY5 USP8 IL34 PRKG2 E2F1 IL6ST NPM1 BABAM2 POLR3A SSBP2 PHAF1
RPS10-NUDT3 P4HA2 RBPMS HDGFL3 PAX1 USP10 SMG7 SETBP1 FHIP1A MAPKAP1 SDCCAG8 SKAP1 MYDGF PTPN9 CIAO3 MYO9B SLC24A3 TET2 NME2 CENPO SNTA1 COG4 SDR9C7 HERC1 NSRP1
CXXC5 NSD2 MICAL3 ADAM32 MANSC1 DCLK1 MAD1L1 PSORS1C1 IGF2R HIP1R CSF1R PGPEP1L KCTD19 DAAM1 WNT7A NAV1 HES7 TMEM200A PRKAR2A GLDN ESCO2 SUPT3H PEBP4 SLC2A4RG SKI
CENPP ADAMTSL1 PEPD PGA5 EBF1 DENND2A VAMP5 ZBTB4 MKLN1 PSMD13 BBS9 FGFRL1 PDE6D TAS1R1 VGLL4 FADS1 CERK DPY30 ARID1A SMOC1 LOXL1 PDGFC ADAR MYMK CARD8
SLC1A7 DGAT1 CTNNB1 JUP CMKLR1 NATD1 CMIP TMEM196 MEAF6 MBOAT1 FMN2 AKR1C2 DNAI4 RFC1 MPHOSPH6 CREBRF TBC1D5 HDLBP PHF21A RARB GADL1 ARSB DEAF1 ADGRD1 PDE7B
C4orf51 EDNRB LSP1 TAB1 PRDM11 SLC25A21 DNASE2B IER2 STX4 KCNMB4 FER TOGARAM1 ENKUR MBNL1 COL14A1 PLPPR1 FAM20B EIF4E2 ITIH3 LRTM1 PSORS1C2 FOXM1 TICRR STK4 OR8J1
TIA1 EVA1C PDE6A CCDC80 ZNF70 AMOTL2 SLC45A4 PARD3 PIK3C2A TLE1 PLEKHN1 TGM1 MORC3 HABP4 SMOC2 VIT ILF3 AMZ1 CHD9 ZFHX3 CRADD LAMA2 PGK1 SMC2 STC2
SCMH1 LEKR1 ARID3B ABCC8 RBM39 ACSF2 RGL1 TRPC4AP PIP4K2B C4orf17 CCDC9 STARD13 SNRNP70 SPIN1 CYS1 ZSCAN2 RMND1 ANAPC10 CFAP65 POLD3 FIP1L1 PHF12 XPO7 RAB34 PLCG1
DLK1 NOL4L BOK LSR PHC3 ADCY3 SLC31A1 FHOD3 FIGN TNRC6A GRK5 SRRM2 PTPRJ SMIM29 VTI1A NBEA LMF1 AS3MT RAPGEF3 DNM1 NLRP9 MYH9 PXDN FSTL1 HMGA2
BCKDHB ZNF652 NUP205 CEP120 FAF1 TMEM131L IHH OGDH SLC35E1 POLN ARNT BANK1 CSGALNACT1 PATZ1 MIB2 ZNF638 NME1-NME2 SCAMP2 KIF1B STPG4 LMX1A BNIP3L NEK7 CABLES1 GLI3
SPRING1 AFAP1L2 BRD3 ETV4 LTBP4 MOCS1 AGAP1 ZHX2 RGS17 KANK1 CDS2 CHAD DCPS NR5A2 SORBS2 PLEKHM3 TBX3 SCUBE3 INPP5B TRPM3 SCIN AOPEP ACSM3 GLYAT BCL2L2
CCT6A SLC22A3 LRRC37B ADAMDEC1 TASOR SLC35D2 HIP1 IGF2BP3 NUCLEOLIN AOC1 PLAG1 MLXIPL CPN1 ETV6 SLC2A9 DCBLD1 MLLT1 ARID5B KCNMA1 TSPAN9 MAP3K7CL DYNLRB1 SNED1 ZC3H14 THOC1
LPP PHC2 THBS2 ARMC2 UPF2 FBN1 LOXL3 BMPR2 RFLNA KNL1 PDE3A SYMPK GRPEL2 PPP2R2A CDKN1B TFEC CRIP1 PTPRZ1 TPCN2 UTP25 PPARA P3H2 PHTF2 UBE2D2 TLK1
ZNF786 DMGDH SLC39A8 TAF11 N4BP2L2 BOC ATXN7L3 GCK CDH6 ATP1B2 TBCE UNC5A ZBTB20 INS-IGF2 DNAJC27 RYBP DNAJC5B NUB1 DNAH10 ELL FAAH2 TENM2 BIRC6 YTHDF2 HHIP
ERGIC1 C5 FRS2 HDHD5 SMARCA4 ZFYVE9 TOM1L2 COL24A1 ANKFN1 AKT3 CEP250 NOS3 TCF7L2 NSD1 ZBTB38 EYA1 RC3H1 C16orf95 CDC42EP3 GLIS1 SLC23A3 MSL2 DAP RORB JAK1
RAD9A HOXA11 AKAIN1 PARP12 RHOBTB2 PKN2 WNT5A ARSI EME2 PTHLH POLR2B SLIT3 UBR1 SIX4 PNPLA1 LBH MYRFL NUDT3 AGXT RRH ZSWIM9 HMCN1 ADAMTS3 TEKT5 RBL2
AXDND1 INSR ENPP2 KDM2A COL6A2 DLG5 EFCAB5 STAC2 WNT9A AAR2 DOC2A CFB ELP1 RASA2 SPPL3 TBX15 ZNF142 SLC28A1 RCN3 ATAD1 ADGRG6 E2F7 RORA FBN2 BCAS3
STAT2 EIF2AK3 KLHL29 MAML2 ZNF423 HIPK4 TSEN34 TNXB SUCO CHD1L KIAA1614 SYTL2 NUDT5 WNK2 TNRC18 UBD ATAD2B PSMC3 PPL MSI2 MACO1 RAP1B RALY STX8 TTLL5
NFIC KLF12 ARSJ NOC3L DCC BPTF EXOC6B TEFM TAF4 DNAJC24 PDIK1L TRAF7 SERPINE1 NCOA6 SULF1 PPM1B LOC642574 ID4 GCKR LRRK1 ATL1 COMMD7 ADAMTS8 DNAAF9 TBX20
GRB10 LINC02210-CRHR1 MGMT ZNF460 DNAJB4 KIF3C RHBDD1 SLC23A2 ANO1 ADAM11 CCDC3 SLC24A4 LPL WDCP CD36 SAMHD1 PREX1 LPAR1 FLI1 SLC35D4 NHEJ1 LRRFIP2 CMTM8 CYB5R3 PARL
RGS12 COL5A2 ARHGEF11 CELSR2 ATP2B2 FN3K ARRDC2 ZNF333 H2BC5 RBBP6 CCDC88A PCSK6 CCND1 KCTD5 TNNT1 CLUH ZNF763 NGFR GTF2IRD1 EIF4G3 GML TOP1MT EIF3M TMEM259 RGS3
PDE10A TENT5A PCCB ICAM1 KIFAP3 RNF103-CHMP3 HPN DNAAF10 KIF1A SPTBN1 UBXN11 CADPS2 CSHL1 RPL5 SART1 POLG2 PTCH1 ACY1 SPATA33 MUSK IPPK AFAP1 TEX2 CATSPERB CYP19A1
PDZD2 ROR2 ZNF462 SBNO2 GHSR PPIL6 BEND6 CCDC50 JMJD1C LRWD1 CCDC33 DTL DAB2 HIVEP2 MNAT1 ANK3 THADA SESN1 KLHL5 ELOB LMO7 GASK1A MSMP IAH1 CYP1B1
ISM1 FBXW8 LHX4 ST8SIA1 PFKFB2 CPD PPP1R16A PCSK5 PPA2 PXMP4 TLK2 USP37 MECOM CTDSPL ZNF438 SAXO1 ERBB4 DNAH2 SLC35E4 ELN DRAM1 XPC NUP153 GRAMD2A SUCLG2
CEP63 PDE11A ITPR1 BCL6 KDM6B SUFU EFR3B SERPINA5 TC2N ATF7 STAT1 STMP1 NFATC2 NTAN1 MYEOV FRMD3 CAPZA1 WDR70 ARHGAP12 GGPS1 MYBL2 STRA6 MAFF PRIM1 TBCA
LIMD1 SON IGF2BP2 TBC1D22A SOWAHB SOCS2 NR2E3 PAPPA2 NFATC1 POU5F1 DNMT1 PRODH FBXW4 NOA1 MICAL1 DLGAP1 PPP1CA GOSR2 MROH1 CREB3L2 BCL2L11 BMAL1 GPRIN3 CCDC91 METAP2
SPSB3 DDX6 CCDC197 PTPRG SPEF2 POLR3E PFKFB4 OLFM2 CENPX MARK3 GPR78 ARL17B CDK17 ZFHX4 NPR3 TXNDC17 ZSWIM5 COLGALT2 DOK2 SLC38A4 PPM1H GLI2 HAUS3 LMO1 EPDR1
MYBL1 FGFR4 NPR2 FHL2 TOB1 KCNB1 FKBP6 RBM6 VPS35L ILRUN METTL15 ZKSCAN1 SH3RF3 DNMT3A CHURC1-FNTB SPDEF RHOD DOCK3 RMDN3 ZNF827 ADRB1 LIN28B PDE8A CCND2 CRK
TAF5 SENP6 CEP128 MAP4K3 SELENOP SEC61A2 NPPC KIZ DHX38 DENND4A GNA12 EDEM3 PHC1 BCKDHA AQP1 PIGU COMMD1 BCL9 AGRN MALSU1 WWOX OLFML2A PRKAR1B CAPZB TRMO
NCOR2 PCBD2 CDKN1A FRY PHF11 USP14 PLEKHA1 FOXP2 MOV10 ZZEF1 TRIP10 ERC1 TMED10 TMEM88 SGMS1 RBMS1 FADS2 PLEC CUX1 NFIA COL6A1 DGKH SLC16A6 ERC2 GIT1
ERCC6L2 STAG1 PIK3R1 PRKACA RGS5 NFKBIL1 LRRC8C TIAM2 REST RPE PCSK1 CCDC126 RNLS KDM2B EXT1 FTSJ3 ATP5MC2 ECE1 IGF1R TSBP1 FGF1 SH2B3 HOOK2 ARMH3 SLC16A12
CHD7 RAPGEF1 PROZ SLC38A9 OR12D3 DIPK1A JARID2 DPY19L3 AP3B1 LECT2 SOX5 MCC ELMO1 BRD1 FAM171B HLA-B SYNE1 CDC42SE1 GLYATL1 VRK2 RUNX1 MAP4K4 TRNP1 FANCI UBE2Z
DNM2 ALCAM FLNB MOXD1 SPTY2D1 SHISAL2A IKZF1 OLFM3 CREB5 ZNF521 PAIP2B GHR MYO9A ZFAT FAM53B MEGF9 CDH15 ATAD5 MFSD2B ZC3H7B PER2 MAP2K6 FBLN5 SRPK2 MLLT11
SATB2 SMAD6 USP49 EHD4 DCAF1 DAB2IP SPAG6 TBX18 TRAM2 MRAS NRG4 FNDC3A LUZP1 RAI1 UBE3D SF3B1 SLC8A3 ARHGAP26 ZNF608 RUNX2 NUF2 LDHB PRMT1 FBXO27 DLC1
CFAP299 SP7 MGA PNKD PPP2R5E DHCR24 GNG7 PHF20 CROCC SNX29 STAU1 SLC6A4 CLASP2 PDXDC1 PRDM16 DDX27 UBE2C GAREM1 SKP2 TULP4 LOC338667 SCUBE1 NRG1 TXNDC5 MAST2
PTPRF CD79B PLXND1 ABR DDAH1 PABPN1 NOSTRIN RBL1 TMEM171 AK3 AMD1 PELI2 VAMP1 TEDC2 ANKS3 CDC16 ANKS1A UBC RYK PKD1 RXRA RALGPS1 MAP2 SCARA5 SLBP
TTC13 SMAD9 STRADA PRRX1 DYNC1I1 NFATC4 DENND5B PTPN14 HSPB7 COG6 RSU1 GOLIM4 UQCC1 NCLN ADAMTS12 KIF9 CD2AP PLEKHA6 IRF5 GLDC WWTR1 LOXL2 MAP1S PRTFDC1 CDC14A
FUBP3 MATN3 RGP1 BBC3 SPRED2 MAP3K3 SEPTIN9 EPB41L1 DTNB RABGAP1 SERPINE2 MAX ADARB2 ITGA9 SLC44A2 NOX4 SEPTIN8 DAZL GNAI2 MXD3 SBNO1
